# PMC9379418-ijbsv18p5154s2.xlsx-Table S7-Table S7 Down-regulated Differential Expressed Genes From hVSMCs Treated With PCK2 siRNA

Organism: Homo sapiens
Source: Enrichr library Rummagene signatures
Set type: gene sets mined from supplementary tables of open-access papers
Resource: https://rummagene.com/

Labelled down (146):
- AHNAK2 (AHNAK nucleoprotein 2)
- NTM (neurotrimin)
- ITPRID2 (ITPR interacting domain containing 2)
- DRAP1 (DR1 associated protein 1)
- AK5 (adenylate kinase 5)
- INSIG1 (insulin induced gene 1)
- TSHZ3 (teashirt zinc finger homeobox 3)
- EML2 (EMAP like 2)
- FBXL2 (F-box and leucine rich repeat protein 2)
- SEMA3A (semaphorin 3A)
- CCND1 (cyclin D1)
- NCAM1 (neural cell adhesion molecule 1)
- AGO2 (argonaute RISC catalytic component 2)
- ITGA6 (integrin subunit alpha 6)
- TRHDE (thyrotropin releasing hormone degrading enzyme)
- RAB3B (RAB3B, member RAS oncogene family)
- DOCK4 (dedicator of cytokinesis 4)
- MMP10 (matrix metallopeptidase 10)
- FARP1 (FERM, ARH/RhoGEF and pleckstrin domain protein 1)
- ANO3 (anoctamin 3)
- ADAMTS4 (ADAM metallopeptidase with thrombospondin type 1 motif 4)
- MACF1 (microtubule actin crosslinking factor 1)
- COPS6 (COP9 signalosome subunit 6)
- RAB38 (RAB38, member RAS oncogene family)
- SPTBN1 (spectrin beta, non-erythrocytic 1)
- PLA2G4A (phospholipase A2 group IVA)
- COL5A3 (collagen type V alpha 3 chain)
- EMP1 (epithelial membrane protein 1)
- HSP90AA4P (heat shock protein 90 alpha family class A member 4, pseudogene)
- RGS17 (regulator of G protein signaling 17)
- FMN2 (formin 2)
- OSBP2 (oxysterol binding protein 2)
- TSPAN5 (tetraspanin 5)
- DSEL (dermatan sulfate epimerase like)
- HSP90AA1 (heat shock protein 90 alpha family class A member 1)
- DUSP10 (dual specificity phosphatase 10)
- NMNAT2 (nicotinamide nucleotide adenylyltransferase 2)
- RAD23A (RAD23 nucleotide excision repair protein A)
- CXCL2 (C-X-C motif chemokine ligand 2)
- NID2 (nidogen 2)
- DNER (delta/notch like EGF repeat containing)
- CNIH3 (cornichon family AMPA receptor auxiliary protein 3)
- FURIN (furin, paired basic amino acid cleaving enzyme)
- GPR161 (G protein-coupled receptor 161)
- SMAP2 (small ArfGAP2)
- DNM1 (dynamin 1)
- ABLIM3 (actin binding LIM protein family member 3)
- TRPV2 (transient receptor potential cation channel subfamily V member 2)
- DYNC1H1 (dynein cytoplasmic 1 heavy chain 1)
- SYT7 (synaptotagmin 7)
- TSPAN14 (tetraspanin 14)
- CXCL3 (C-X-C motif chemokine ligand 3)
- RASA2 (RAS p21 protein activator 2)
- SPRY4 (sprouty RTK signaling antagonist 4)
- RIPK2 (receptor interacting serine/threonine kinase 2)
- FZD8 (frizzled class receptor 8)
- GRB14 (growth factor receptor bound protein 14)
- FLOT2 (flotillin 2)
- SLIT2 (slit guidance ligand 2)
- CEP170 (centrosomal protein 170)
- TBC1D19 (TBC1 domain family member 19)
- SRGAP1 (SLIT-ROBO Rho GTPase activating protein 1)
- CAVIN3 (caveolae associated protein 3)
- RASA1 (RAS p21 protein activator 1)
- DMBT1 (deleted in malignant brain tumors 1)
- HS3ST3A1 (heparan sulfate-glucosamine 3-sulfotransferase 3A1)
- CEP170B (centrosomal protein 170B)
- CXCL6 (C-X-C motif chemokine ligand 6)
- ENPP1 (ectonucleotide pyrophosphatase/phosphodiesterase 1)
- COL22A1 (collagen type XXII alpha 1 chain)
- ABTB3 (ankyrin repeat and BTB domain containing 3)
- TMEM156 (transmembrane protein 156)
- PIP4P2 (phosphatidylinositol-4,5-bisphosphate 4-phosphatase 2)
- IL1B (interleukin 1 beta)
- DCLK1 (doublecortin like kinase 1)
- RGCC (regulator of cell cycle)
- TNFRSF19 (TNF receptor superfamily member 19)
- HMGA1 (high mobility group AT-hook 1)
- GALNT6 (polypeptide N-acetylgalactosaminyltransferase 6)
- SERTM1 (serine rich and transmembrane domain containing 1)
- SGCD (sarcoglycan delta)
- SH3TC1 (SH3 domain and tetratricopeptide repeats 1)
- ADK (adenosine kinase)
- CENPN (centromere protein N)
- ODC1 (ornithine decarboxylase 1)
- STMN1 (stathmin 1)
- POU2F2 (POU class 2 homeobox 2)
- CD44 (CD44 molecule (IN blood group))
- CXCL5 (C-X-C motif chemokine ligand 5)
- PSMC5 (proteasome 26S subunit, ATPase 5)
- MAP1B (microtubule associated protein 1B)
- STEAP3 (STEAP3 metalloreductase)
- SH3RF3 (SH3 domain containing ring finger 3)
- MYO5A (myosin VA)
- TSC22D1 (TSC22 domain family member 1)
- FABP4 (fatty acid binding protein 4)
- PLAU (plasminogen activator, urokinase)
- ANK3 (ankyrin 3)
- PLEKHG5 (pleckstrin homology and RhoGEF domain containing G5)
- PLEKHG4 (pleckstrin homology and RhoGEF domain containing G4)
- VIM (vimentin)
- NQO1 (NAD(P)H quinone dehydrogenase 1)
- S100A6 (S100 calcium binding protein A6)
- CXCL1 (C-X-C motif chemokine ligand 1)
- HMGA2 (high mobility group AT-hook 2)
- TRIO (trio Rho guanine nucleotide exchange factor)
- SLC20A1 (solute carrier family 20 member 1)
- PTPRK (protein tyrosine phosphatase receptor type K)
- TIPE3 (TNF alpha induced protein 8 like 3)
- ITPRIP (inositol 1,4,5-trisphosphate receptor interacting protein)
- PCDH1 (protocadherin 1)
- ERGIC1 (endoplasmic reticulum-golgi intermediate compartment 1)
- SACS (sacsin molecular chaperone)
- PITPNC1 (phosphatidylinositol transfer protein cytoplasmic 1)
- SLC37A3 (solute carrier family 37 member 3)
- DPF3 (double PHD fingers 3)
- MAP1A (microtubule associated protein 1A)
- GNG11 (G protein subunit gamma 11)
- WWTR1 (WW domain containing transcription regulator 1)
- TTN (titin)
- CALCRL (calcitonin receptor like receptor)
- DGKG (diacylglycerol kinase gamma)
- RGMB (repulsive guidance molecule BMP co-receptor b)
- S100A10 (S100 calcium binding protein A10)
- CDC25B (cell division cycle 25B)
- CPEB1 (cytoplasmic polyadenylation element binding protein 1)
- NIBAN2 (niban apoptosis regulator 2)
- COL13A1 (collagen type XIII alpha 1 chain)
- OSGIN2 (oxidative stress induced growth inhibitor family member 2)
- KRT15 (keratin 15)
- BDKRB2 (bradykinin receptor B2)
- ZEB1 (zinc finger E-box binding homeobox 1)
- MAP4K4 (mitogen-activated protein kinase kinase kinase kinase 4)
- MMP16 (matrix metallopeptidase 16)
- NSD2 (nuclear receptor binding SET domain protein 2)
- HAS1 (hyaluronan synthase 1)
- LGALS3 (galectin 3)
- MMP1 (matrix metallopeptidase 1)
- AHRR (aryl hydrocarbon receptor repressor)
- NAV2 (neuron navigator 2)
- CSF3 (colony stimulating factor 3)
- COL17A1 (collagen type XVII alpha 1 chain)
- HHEX (hematopoietically expressed homeobox)
- CSPG4 (chondroitin sulfate proteoglycan 4)
- DIO2 (iodothyronine deiodinase 2)
- NIBAN1 (niban apoptosis regulator 1)

Study: PMC9379418
